Organism: Homo sapiens
Source: Gene Ontology annotations
Aspect: biological process
Evidence codes: IDA direct assay

Genes annotated directly (1):
- UROD (uroporphyrinogen decarboxylase): involved in, IDA PMID:11069625; IDA PMID:11719352; IDA PMID:14633982; IDA PMID:21668429

Further genes annotated to more specific terms (17):
ABCC1, SLCO1B1, GSTA1, AMBP, BLVRA, UGT1A4, SLCO1B3, SLCO1B7, ALB, SLCO1B3-SLCO1B7, ABCC2, UGT1A1, FABP1, HMOX2, HMOX1, BLVRB, SLCO2B1

GO term: porphyrin-containing compound catabolic process
The chemical reactions and pathways resulting in the breakdown of any member of a large group of derivatives or analogs of porphyrin. Porphyrin consists of a ring of four pyrrole nuclei linked each to the next at their alpha positions through a methine group.
Identifier: GO:0006787
Parent terms: is a porphyrin-containing compound metabolic process; is a tetrapyrrole catabolic process
Child terms with annotated genes: heme oxidation (2); bilirubin conjugation (2); heme catabolic process (17)
